Organism: Bos taurus
Source: Gene Ontology annotations
Aspect: biological process
Evidence codes: IBA biological aspect of ancestor; IEA electronic annotation; ISS sequence or structural similarity

Genes annotated directly (4):
- GPR171 (G protein-coupled receptor 171): involved in, ISS
- MC4R (melanocortin 4 receptor): involved in, IBA
- QRFP (pyroglutamylated RFamide peptide): involved in, IBA; ISS
- STAT3 (signal transducer and activator of transcription 3): involved in, ISS

Genes annotated directly: involved in, IEA (5):
A0A3Q1MER2, AGRP, FAM237A, LEPR, MCHR1

Further genes annotated to more specific terms (7):
CFAP20, GH1, GNAI1, INSL5, NR4A3, PYY, TNF

GO term: regulation of feeding behavior
Any process that modulates the rate, frequency or extent of the behavior associated with the intake of food.
Identifier: GO:0060259
Synonyms: regulation of feeding behaviour
Parent terms: is a regulation of behavior
Regulates: regulates feeding behavior
Child terms with annotated genes: regulation of eating behavior (2); negative regulation of feeding behavior (2); positive regulation of feeding behavior (5)
